Sorex unguiculatus: curated Gene Ontology annotations
Source: UniProt-GOA
Evidence codes: ISS sequence or structural similarity

NADH dehydrogenase (ubiquinone) activity (molecular function, GO:0008137)
- MT-ND4L (NADH-ubiquinone oxidoreductase chain 4L): enables, ISS

mitochondrial inner membrane (cellular component, GO:0005743)
- MT-ND4L: located in, ISS
- MT-CYB (Cytochrome b): located in, ISS

respiratory chain complex I (cellular component, GO:0045271)
- MT-ND4L: part of, ISS
